# metanephric glomerular endothelium development

Organism: Rattus norvegicus
Source: Gene Ontology annotations
Aspect: biological process
Evidence codes: ISO sequence orthology

The process whose specific outcome is the progression of the metanephric glomerular endothelium over time, from its formation to the mature structure. The metanephric glomerular endothelium is an epithelial tissue that covers the internal surfaces of the glomerulus of the metanephros.

Genes annotated directly (1):
- Pdgfb (platelet derived growth factor subunit B): involved in, ISO

Identifier: GO:0072264
Parent terms: is a glomerular endothelium development; is a metanephric glomerular epithelium development; part of metanephric glomerulus vasculature development
